# hydrolase activity, acting on glycosyl bonds

Organism: Mus musculus
Source: Gene Ontology annotations
Aspect: molecular function
Evidence codes: IBA biological aspect of ancestor; IDA direct assay; IEA electronic annotation; IMP mutant phenotype; ISO sequence orthology; ISS sequence or structural similarity

Catalysis of the hydrolysis of any glycosyl bond.

Genes annotated directly (9):
- Art2b (ADP-ribosyltransferase 2b): enables, IDA PMID:11011142
- Cd38 (CD38 antigen): enables, IMP PMID:12403647
- Cln5 (ceroid-lipofuscinosis, neuronal 5): enables, IBA
- Ctbs (chitobiase): enables, IEA; ISO
- Lyz1 (lysozyme 1): enables, ISO
- Lyz2 (lysozyme 2): enables, ISO
- Macrod1 (mono-ADP ribosylhydrolase 1): enables, ISS; IEA; ISO
- Macrod2 (mono-ADP ribosylhydrolase 2): enables, ISS; IEA; ISO
- Neil1 (nei endonuclease VIII-like 1 (E. coli)): enables, IEA; ISO

Genes annotated directly: enables, IEA (5):
- Hpse (heparanase)
- Hpse2 (heparanase 2)
- Manea (mannosidase, endo-alpha)
- Maneal (mannosidase, endo-alpha-like)
- Mutyh (mutY DNA glycosylase)

Further genes annotated to more specific terms (117):
Abhd10, Adprh, Adprhl1, Adprs, Agl, Amy1, Amy2a1, Amy2a5, Art5, Bst1, Cemip, Cemip2, Chia1, Chil3, Chil4, Chil5, Chil6, Chit1, Dctd, Dnph1, Edem1, Edem2, Edem3, Engase, Fuca1,
Fuca2, Gaa, Galc, Ganab, Ganc, Gba1, Gba2, Gbe1, Gla, Glb1, Glb1l, Glb1l2, Glb1l3, Gm1110, Gm2a, Gne, Gusb, Hexa, Hexb, Hexd, Hyal1, Hyal2, Hyal3, Hyal4, Hyal5,
Hyal6, Idua, Il18r1, Il18rap, Il1r1, Il1rap, Il1rapl1, Il1rapl2, Il1rl1, Il1rl2, Kl, Klb, Lalba, Lct, Lctl, Lyg1, Lyg2, Lyz3, Lyzl1, Lyzl4, Lyzl6, Man1a, Man1a2, Man1b1, Man1c1,
Man2a1, Man2a2, Man2b1, Man2b2, Man2c1, Manba, Mbd4, Mgam, Mogs, Mpg, Myorg, Naga, Naglu, Nagpa, Neil2, Neil3, Neu1, Neu2, Neu3, Neu4, Nthl1, Oard1, Oga, Ogg1, Otog,
Otogl, Ovgp1, Parg, Pcna, Pgghg, Qng1, Sarm1, Sir2l1, Sis, Smug1, Spaca3, Spaca5, Spam1, Tdg, Treh, Ugt1a6a, Ung

Identifier: GO:0016798
Synonyms: glycosidase activity
Parent terms: is a hydrolase activity
Child terms with annotated genes: hydrolase activity, hydrolyzing O-glycosyl compounds (95); hydrolase activity, hydrolyzing N-glycosyl compounds (37)
